Organism: Homo sapiens
Source: Harmonizome dataset DISEASES Text-mining Gene-Disease Association Evidence Scores
Set type: disease
Association: gene-disease associations from automated text-mining of biomedical literature
Measurement: association by text-mining

Genes (7):
- SPARC (secreted protein acidic and cysteine rich)
- PCNA (proliferating cell nuclear antigen)
- IGF2 (insulin like growth factor 2)
- FOS (Fos proto-oncogene, AP-1 transcription factor subunit)
- BGLAP (bone gamma-carboxyglutamate protein)
- JUN (Jun proto-oncogene, AP-1 transcription factor subunit)
- TP53 (tumor protein p53)

Gene set: periosteal osteogenic sarcoma
